TORC1 signaling (GO:0038202)
Drosophila melanogaster, FlyEnrichr library GO Biological Process GeneRIF Predicted zscore

Set type: genes predicted for the term from their co-expression with genes already linked to it

Genes (68):
- ADD1 (ADD domain-containing protein 1)
- asp (abnormal spindle)
- Bap170 (Brahma associated protein 170kD)
- Blm (Bloom syndrome helicase)
- BRWD3 (BRWD3)
- Bub1 (Bub1 kinase)
- Capr (Caprin)
- Cenp-C (Centromeric protein-C)
- Chd1 (Chromodomain-helicase-DNA-binding protein 1)
- chif (chiffon)
- cnk (connector enhancer of ksr)
- Dcr-1 (Dicer-1)
- DIP2 (DISCO Interacting Protein 2)
- dom (domino)
- E(bx) (Enhancer of bithorax)
- east (enhanced adult sensory threshold)
- enok (enoki mushroom)
- fs(1)h (female sterile (1) homeotic)
- Gcn2 (Gcn2)
- gig (gigas)
- Girdin (girdin)
- Gug (Grunge)
- H (Hairless)
- hang (hangover)
- hop (hopscotch)
- hyd (hyperplastic discs)
- kis (kismet)
- larp (La related protein)
- mask (multiple ankyrin repeats single KH domain)
- mei-41 (meiotic 41)
- Mi-2 (Mi-2)
- mop (myopic)
- msk (moleskin)
- msl-1 (male-specific lethal 1)
- msps (mini spindles)
- mus101 (mutagen-sensitive 101)
- nej (nejire)
- nito (spenito)
- Nup153 (Nucleoporin 153kD)
- Nup358 (Nucleoporin 358kD)
- Nup98-96 (Nucleoporin 98-96kD)
- osa (osa)
- Pcl (Polycomblike)
- pds5 (precocious dissociation of sisters 5)
- Polr2A (RNA polymerase II subunit A)
- polybromo (polybromo)
- pps (protein partner of snf)
- Ranbp21 (Ranbp21)
- RasGAP1 (Ras GTPase activating protein 1)
- RhoGEF2 (Rho guanine nucleotide exchange factor 2)
- rictor (rapamycin-insensitive companion of Tor)
- rig (rigor mortis)
- Rme-8 (Receptor mediated endocytosis 8)
- rno (rhinoceros)
- rod (rough deal)
- Rok (Rho kinase)
- Scm (Sex comb on midleg)
- Sec16 (Secretory 16)
- Sfmbt (Scm-related gene containing four mbt domains)
- skd (skuld)
- Slik (Sterile20-like kinase)
- snama (something that sticks like glue)
- Sos (Son of sevenless)
- Sym (Symplekin)
- Taf4 (TBP-associated factor 4)
- tefu (telomere fusion)
- Tlk (Tousled-like kinase)
- woc (without children)
